Set: regulation of kinase activity (GO:0043549)
Species: Drosophila melanogaster
Database: FlyEnrichr library GO Biological Process 2018
Set type: genes annotated to a Gene Ontology biological process

Genes (24):
Ror Drl-2 sev Nrk htl Ret Tie dap InR drl Pvr Egfr CG6345 Ddr btl CG9286 CG10702 tor CG3277 CG5608 Alk dnt Eph Cad96Ca
